Organism: Homo sapiens
Source: Probes & Drugs

Targets (5):
- CYP2D6 (cytochrome P450 family 2 subfamily D member 6 (gene/pseudogene)): biochemical pActivity 4.78
- BRD4 (bromodomain containing 4): biochemical pActivity 7.22
- CYP3A4 (cytochrome P450 family 3 subfamily A member 4): biochemical pActivity 5.36
- CYP2C19 (cytochrome P450 family 2 subfamily C member 19): biochemical pActivity 4.61
- PLK1 (polo like kinase 1): biochemical pActivity 9.52

Compound: PLK1/BRD4-IN-5
